Set: Dermatan
Organism: Homo sapiens
Source: Harmonizome dataset HMDB Metabolites of Enzymes
Set type: metabolite
Association: protein-metabolite associations by manual literature curation
Measurement: association by literature curation
A mucopolysaccharide consisting of repeating beta-(1->4)-linked L-iduronyl-(beta1->3)-N-acetyl-D-galactosamine units. (Chemical Entities of Biological Interest Ontology, CHEBI_4439)
Link: http://www.hmdb.ca/metabolites/HMDB00632

Genes (14):
- XYLT1 (xylosyltransferase 1)
- MMP24 (matrix metallopeptidase 24)
- IDS (iduronate 2-sulfatase)
- KLK6 (kallikrein related peptidase 6)
- CHST15 (carbohydrate sulfotransferase 15)
- GUSB (glucuronidase beta)
- CHST14 (carbohydrate sulfotransferase 14)
- XYLT2 (xylosyltransferase 2)
- CHST11 (carbohydrate sulfotransferase 11)
- UST (uronyl 2-sulfotransferase)
- DSE (dermatan sulfate epimerase)
- ARSB (arylsulfatase B)
- IDUA (alpha-L-iduronidase)
- CHST12 (carbohydrate sulfotransferase 12)
